# REACTOME_CELL_CELL_COMMUNICATION

Organism: Mus musculus
Source: MSigDB 2026.2.Mm, Reactome pathways

Cell-Cell communication

Members (272):
Acta1, Acta2, Actb, Actc1, Actg1, Actg2, Actn1, Adam19, Adam33, Adrm1, Afdn, Amot, Ang, Angptl4, Arhgap32, Arhgef6, Banp, Birc2, Cadm1, Cadm2, Cadm3, Canx, Cbll1, Cd151, Cd47,
Cdc42, Cdh10, Cdh11, Cdh12, Cdh13, Cdh15, Cdh17, Cdh18, Cdh2, Cdh24, Cdh3, Cdh4, Cdh5, Cdh6, Cdh7, Cdh8, Cdh9, Col17a1, Csnk2a1, Csnk2a2, Csnk2b, Ctbp1, Ctbp2, Ctnna1, Ctnnb1,
Ctnnd1, Ctsb, Ctsl, Ctss, Dad1, Ddost, Dnm2, Dnttip1, Dock1, Dst, Eed, Elmo1, Eps15, Ezh2, F11r, Farp2, Fblim1, Fermt2, Flna, Flnc, Furin, Fyb1, Fyn, Ganab, Grb2,
H2ab1, H2ab2, H2ab3, H2ac1, H2ac10, H2ac11, H2ac12, H2ac13, H2ac15, H2ac18, H2ac19, H2ac20, H2ac22, H2ac23, H2ac24, H2ac4, H2ac6, H2ac7, H2ac8, H2aj, H2ax, H2az2, H2bc1, H2bc11, H2bc12,
H2bc13, H2bc15, H2bc18, H2bc21, H2bc22, H2bc23, H2bc24, H2bc26, H2bc27, H2bc3, H2bc4, H2bc6, H2bc7, H2bc8, H2bc9, H3c1, H3c10, H3c11, H3c13, H3c14, H3c15, H3c2, H3c3, H3c4, H3c6,
H3c7, H3c8, H3f3a, H3f3b, H4c1, H4c11, H4c12, H4c14, H4c16, H4c17, H4c18, H4c2, H4c3, H4c4, H4c6, H4c8, H4c9, Hace1, Hdac1, Hoxc8, Il6, Il6ra, Il6st, Ilf3, Ilk,
Iqgap1, Itga6, Itgb1, Itgb4, Jak2, Jup, Kdm1a, Kirrel1, Kirrel2, Kirrel3, Kmt5a, Krt14, Krt5, Lims1, Lims2, Mdm2, Megf11, Mogs, Mtbp, Nck1, Nck2, Nectin1, Nectin2, Nectin3, Nectin4,
Nfkb1, Nphs1, Nphs2, Ost4, Ostc, Pard3, Pard6a, Pard6b, Pard6g, Parva, Parvb, Pcsk6, Pcsk7, Pip5k1c, Plec, Pomt1, Pomt2, Prkci, Prkcsh, Psma1, Psma2, Psma3, Psma4, Psma5, Psma6,
Psma7, Psmb1, Psmb2, Psmb3, Psmb4, Psmb5, Psmb6, Psmb7, Psmc1, Psmc2, Psmc3, Psmc4, Psmc5, Psmc6, Psmd1, Psmd11, Psmd12, Psmd13, Psmd14, Psmd2, Psmd3, Psmd6, Psmd7, Psmd8, Ptk2b,
Pvr, Pxn, Rac1, Rack1, Rbbp4, Rbbp7, Rela, Rnf19b, Rpn1, Rpn2, Rps27a, Rsu1, Sdk1, Sdk2, Sec11a, Sec11c, Sftpa1, Sftpd, Sirpa, Skap2, Smarca4, Sp1, Spcs1, Spcs2, Spcs3,
Src, Stat3, Stt3a, Suz12, Tesk1, Tle1, Tmem258, Traf7, Twist1, Tyk2, Tyrobp, Uba52, Uba52rt, Ubb, Ubc, Vasp, Vav2, Vcl, Xiap, Zeb1, Zeb2, Zmym2

Exact source: R-MMU-1500931
